# regulation of integrin activation

Organism: Homo sapiens
Source: Harmonizome dataset GO Biological Process Annotations 2025
Set type: biological process
Association: gene-biological process associations from curated gene annotations
Measurement: association by literature curation

Any process that modulates the frequency, rate, or extent of integrin activation. (Gene Ontology, GO_0033623)

Genes (15):
CXCL13 FARP2 FBLIM1 FERMT1 FERMT2 JAM3 KIF14 PIEZO1 PLEK PTGER4 RAP1B RASIP1 SELENOP SKAP1 SRC

Link: http://amigo.geneontology.org/amigo/term/GO:0033623
